Organism: Caenorhabditis elegans
Source: Alliance of Genome Resources disease annotations
Evidence codes: IEA electronic annotation

Associated genes (1):
- Y67D8C.22 (G_PROTEIN_RECEP_F1_2 domain-containing protein;LMBR1-like membrane protein): implicated via orthology, IEA based on Clrn1 (Mmu)

Further genes annotated to more specific terms (1):
- hars-1 (Histidine--tRNA ligase)

Disease: Usher syndrome type 3
An Usher syndrome characterized by progressive hearing loss typically beginning in late childhood, variable vestibular dysfunction and onset of retinitis pigmentosa by the second decade of life.
Identifier: DOID:0110828
Synonyms: USH3; Usher Syndrome, Type III
Parent terms: is a Usher syndrome
Child terms with annotated genes: Usher syndrome type 3A (1); Usher syndrome type 3B (1)
